# regulation of natural killer cell activation

Organism: Mus musculus
Source: miEAA, miRPathDB GO Biological process mature

microRNAs (6):
- mmu-miR-509-5p
- mmu-miR-148b-3p
- mmu-miR-152-3p
- mmu-miR-378a-3p
- mmu-miR-148a-3p
- mmu-miR-1960
